# ZNF507 (zinc finger protein 507)

Organism: Homo sapiens
Source: ChEA3 tissue library, upper GI
Content: genes co-expressed with the factor in samples of this tissue

Co-expressed genes (300):
CDC42P6, SLC26A3, RP11-317B7.2, CFL1P7, RP11-395C17.1, CASP5, UQCRC2P1, AC126365.1, MEIS3P1, CD177P1, MRPL37P1, GUCA2A, POM121L8P, RPL35AP32, SLC25A5P3, RP11-613H2.2, EIF1P7, DAQB-331I12.15, PCDHGB1, CYP4Z1, KL, MAPK11, AGAP7P, RP11-347H15.2, EEF1A1P28,
RP13-582O9.6, CCNL1, EEF1A1P11, ANO2, SETD3, CYP3A7-CYP3A51P, IFITM10, FSCN2, CTD-2026G22.1, WDFY3, AIFM3, CMA1, GPX1P1, AC090498.1, RP3-347M6.2, RAMACL, NEMP2, RP11-454F8.2, NPR1, RP11-548K23.11, DGCR8, COL4A4, CIDEC, C6orf89, PPP1R16B,
LSM1P1, PCDHGA2, PPTC7, FOXO4, TRPM6, TEP1, SMG1P4, PARM1, SLAMF8, RP11-212P7.1, ARPC3P1, NRXN3, CTD-2651C21.3, RP11-295K3.1, TYRP1, HMGN2P4, ADGRA3, C3orf62, MROH2B, ACADSB, MUC12, RP11-443P15.2, RP1-121G13.3, ZBTB17, PLXND1,
VIT, WASF3, PHETA2, DTX2P1, FNIP2, ZZEF1, FBXO31, FRYL, RTKN, KMT2D, MYO7A, C3orf70, APOBR, NACC2, EXOC4, DGKG, TRANK1, GIPC3, HNRNPUL2-BSCL2, AC016577.1, HAPLN1, EPAS1, ASS1P2, RREB1, RYR2,
H3P12, ACO1, C4B, AC084219.2, NBPF20, CDON, RP11-134E15.2, FOXB2, PDF, IFT74, MMP15, NHLRC1, UBR4, SLC37A2, ERN1, RDH14, RP11-1070B7.3, ARL15, FYCO1, TOMM20L, ANXA6, LRP1, DENND6A, ELMOD3, AC009487.6,
ZHX3, DUSP15, SMIM10, FABP5P3, TNRC18, LRIG3, AL022067.1, AOC4P, GALNT15, FMO5, TCP11L1, SKI, PLCD3, HSD17B12, THRB, RUMY3, PKP4, FRG1EP, HECTD4, CLIC4P1, PZP, ATG2B, ZCCHC2, MAOB, TIMM9,
MED23, GPA33, MTND4P12, MPI, POPDC1, ERAP2, ASB2, PKD1, SLMAP, FAT3, SESN3, CFH, SOX12, SMPX, MUS81, TCF24, ACTN2, GNA12, F8A2, RANBP3, TIGD1, FIGNL1, PABPC1P1, ARHGAP35, ZNF815P,
LEFTY1, GLB1L2, PCNX1, CUL4B, USP53, MARF1, DCHS1, VPS33B, KDM4C, ZNF45, FOXO3B, PLCL1, HTR2B, CRIM1, MTRNR2L5, BNIP3P1, PRELID1P3, CPNE5, RP11-333E13.2, SETX, ZNF767P, EDA2R, HMGB1P21, SCAF8, PCDHGB9P,
TRPC1, TRAK2, RP11-861L17.2, RAB3IL1, TEK, SNX9, KPNA3, RP11-780M14.1, FKBP6, TNXB, RPL7P1, CAMK2A, MID1, IRS2, SLC25A6P3, CHPF2, USP38, ISOC2, TAGLN2P1, CTD-2207O23.12, RP11-6B6.3, PCDHGA9, NKAIN3, CYP1A1, XXBAC-B476C20.11,
MEGF6, DNM1P47, MAPK9, LAMA2, MARK2P4, TYK2, ABHD13, AP000705.8, ENTPD8, HEATR1, FASTKD1, PCK1, MAP1S, ITPR1, WNK4, ANKMY1, TPI1P1, DENND1B, RP11-795J1.2, RP11-759F5.1, ANKRD44, JADE1, SPTBN1, GABRA5, HTT,
SKP2, SMCO1, SUPV3L1, DBR1, RP11-305M3.2, NSFP1, FSTL1, KLF9, ZNF107, RAPH1, NPEPL1, RP11-255H23.5, SLC49A3, PIMREG, PPP1R14B, MTRNR2L4, RP11-163G10.4, WNK2, MUC2, PACSIN2, NTM, RP11-87C12.2, MYH14, GLG1, RPS7P11,
CMC1, MGAT5, SOX5, SORT1, RLIMP2, RPL36AP29, AL135787.1, NNT, TTC33, TTC23, RP11-1109M24.7, CTB-102L5.4, RPS20P14, PCDHGB5, RAB26, HUWE1, RP11-15J10.9, DEPDC1B, YBX1P1, UTP3, SPHK2, ARFGEF1, RP11-346C16.2, FKBP1AP2, FAM86C2P
